peptidyl-lysine acetylation
Homo sapiens, Gene Ontology annotations

The acetylation of peptidyl-lysine.

Identifier: GO:0018394
Parent terms: is a protein acetylation; is a peptidyl-lysine modification
Child terms with annotated genes: internal peptidyl-lysine acetylation (8)
Aspect: biological process
Evidence codes: IDA direct assay; IMP mutant phenotype

Genes annotated directly (2):
- SIRT1 (sirtuin 1): involved in, IMP PMID:18004385
- ESCO1 (establishment of sister chromatid cohesion N-acetyltransferase 1): involved in, IDA PMID:27112597

Further genes annotated to more specific terms (8):
- KAT2B (lysine acetyltransferase 2B)
- ATAT1 (alpha tubulin acetyltransferase 1)
- EP300 (EP300 lysine acetyltransferase)
- NAT8B (N-acetyltransferase 8B (putative, gene/pseudogene))
- KAT7 (lysine acetyltransferase 7)
- BAG6 (BAG cochaperone 6)
- KAT2A (lysine acetyltransferase 2A)
- NAT8 (N-acetyltransferase 8 (putative))
